PD177934
Homo sapiens, Probes & Drugs

Targets (19):
- GABRA1 (gamma-aminobutyric acid type A receptor subunit alpha1): biochemical pActivity 6.63
- GABRA2 (gamma-aminobutyric acid type A receptor subunit alpha2): biochemical pActivity 6.63
- GABRA3 (gamma-aminobutyric acid type A receptor subunit alpha3): biochemical pActivity 6.63
- GABRA4 (gamma-aminobutyric acid type A receptor subunit alpha4): biochemical pActivity 6.63
- GABRA5 (gamma-aminobutyric acid type A receptor subunit alpha5): biochemical pActivity 6.63
- GABRA6 (gamma-aminobutyric acid type A receptor subunit alpha6): biochemical pActivity 6.63
- GABRB1 (gamma-aminobutyric acid type A receptor subunit beta1): biochemical pActivity 6.63
- GABRB2 (gamma-aminobutyric acid type A receptor subunit beta2): biochemical pActivity 6.63
- GABRB3 (gamma-aminobutyric acid type A receptor subunit beta3): biochemical pActivity 6.63
- GABRD (gamma-aminobutyric acid type A receptor subunit delta): biochemical pActivity 6.63
- GABRE (gamma-aminobutyric acid type A receptor subunit epsilon): biochemical pActivity 6.63
- GABRG1 (gamma-aminobutyric acid type A receptor subunit gamma1): biochemical pActivity 6.63
- GABRG2 (gamma-aminobutyric acid type A receptor subunit gamma2): biochemical pActivity 6.63
- GABRG3 (gamma-aminobutyric acid type A receptor subunit gamma3): biochemical pActivity 6.63
- GABRP (gamma-aminobutyric acid type A receptor subunit pi): biochemical pActivity 6.63
- GABRQ (gamma-aminobutyric acid type A receptor subunit theta): biochemical pActivity 6.63
- GABRR1 (gamma-aminobutyric acid type A receptor subunit rho1): cellular pActivity 5.19
- SLC6A12 (solute carrier family 6 member 12): cellular pActivity 4.31
- SLC6A13 (solute carrier family 6 member 13): cellular pActivity 4.6
